Relations of Homo sapiens SMIM3 in curated interaction databases, through Pathway Commons

SMIM3 interacts with ASGR2 (IntAct/BioGRID) [PMID 32296183]; ATP1B4 (IntAct/BioGRID) [PMID 32296183]; ATP6V0C (IntAct/BioGRID) [PMID 25416956, 32296183]; BNIP3 (IntAct/BioGRID) [PMID 32296183]; BSCL2 (IntAct/BioGRID/HPRD) [PMID 16189514, 25416956, 32296183]; BTNL9 (IntAct/BioGRID) [PMID 32296183]; CD53 (IntAct/BioGRID) [PMID 32296183]; CD79A (IntAct/BioGRID) [PMID 32296183]; CD82 (IntAct/BioGRID) [PMID 32296183]; CLDN11 (IntAct/BioGRID) [PMID 32296183]; CLDN5 (IntAct/BioGRID) [PMID 32296183]; CLDN8 (IntAct/BioGRID) [PMID 32296183]; CLEC17A (IntAct/BioGRID) [PMID 32296183]; CLEC7A (IntAct/BioGRID) [PMID 25416956, 32296183]; CNIH1 (IntAct/BioGRID) [PMID 32296183]; CNIH3 (IntAct/BioGRID) [PMID 32296183]; EBP (IntAct/BioGRID) [PMID 32296183]; EMP1 (IntAct/BioGRID) [PMID 25416956, 32296183]; EMP3 (IntAct/BioGRID) [PMID 32296183]; ERGIC3 (IntAct/BioGRID) [PMID 32296183]; FNDC9 (IntAct/BioGRID) [PMID 32296183]; GIMAP5 (IntAct/BioGRID) [PMID 32296183]; GPR42 (IntAct/BioGRID) [PMID 32296183]; IFNGR2 (IntAct/BioGRID) [PMID 32296183]; KIR2DS2 (BioGRID) [PMID 32296183].
SMIM3 interacts with KIR3DL3 (IntAct/BioGRID) [PMID 32296183]; LPAR6 (IntAct/BioGRID) [PMID 32296183]; LSMEM2 (IntAct/BioGRID) [PMID 32296183]; LZTS2 (IntAct/BioGRID) [PMID 25416956]; MAL (IntAct/BioGRID) [PMID 25416956, 32296183]; MS4A3 (IntAct/BioGRID) [PMID 32296183]; PDCD1LG2 (IntAct/BioGRID) [PMID 32296183]; PLP1 (IntAct/BioGRID) [PMID 32296183]; PMP22 (IntAct/BioGRID) [PMID 25416956, 25910212, 32296183]; PNMA1 (IntAct/BioGRID) [PMID 25416956]; PSCA (BioGRID) [PMID 32296183]; RPRM (IntAct/BioGRID) [PMID 32296183]; SEC22A (IntAct/BioGRID) [PMID 32296183]; SFTPC (IntAct/BioGRID) [PMID 25910212]; SGCB (IntAct/BioGRID) [PMID 32296183]; SGCZ (IntAct/BioGRID) [PMID 32296183]; SLC22A1 (IntAct/BioGRID) [PMID 32296183]; SLC38A1 (IntAct/BioGRID) [PMID 32296183]; SMCO4 (IntAct/BioGRID) [PMID 32296183]; SPACA1 (IntAct/BioGRID) [PMID 32296183]; STX1A (IntAct/BioGRID) [PMID 32296183]; TEX264 (IntAct/BioGRID) [PMID 32296183]; TM4SF18 (IntAct/BioGRID) [PMID 32296183]; TMEM182 (IntAct/BioGRID) [PMID 32296183]; TMEM218 (IntAct/BioGRID) [PMID 32296183].
SMIM3 interacts with TMEM31 (BioGRID) [PMID 32296183]; TRIM14 (BioGRID) [PMID 29053956]; ZFPL1 (IntAct/BioGRID) [PMID 32296183].